Transcription factor: ZNF865 (zinc finger protein 865)
Species: Homo sapiens
Database: ChEA3 tissue library, adipose
Content: genes co-expressed with the factor in samples of this tissue

Co-expressed genes (300):
ZDHHC8, SF3A2, RAB11B, MED25, WIZ, CHERP, ARHGDIA, TMEM259, FBRS, SCAF1, SSBP4, IDUA, UBALD1, MLLT1, PIP5K1C, CDC42EP1, MTA1, PIGQ, RBM42, MIB2, ZNF579, LTBP3, RELA, SETD1A, TELO2,
SLC75A1, CLCN7, CRTC1, RFNG, SCAMP4, TOLLIP, LZTS2, ERF, BTBD2, ZNF598, ABHD17A, CACTIN, ZBTB7A, STRN4, ZC3H3, RNF208, HDAC10, TSC22D4, GNA11, CUEDC1, AKT1S1, RAI1, C1orf159, LMF2, MAP3K10,
RHOT2, SYDE1, SCRIB, ZNF703, ARSA, HSPB1, LRFN4, TCF3, ZNF358, SIX5, PPDPF, SLC38A10, GAS2L1, BAHCC1, LRCH4, TMEM184B, FLYWCH1, UPF1, ULK1, INPP5E, ZNF768, ABCA2, MEN1, NELFA, PRR12,
SGSH, TMUB1, NPDC1, CPTP, INF2, DMWD, BICRA, NDOR1, ATG4B, CSNK1G2, CTBP1, KHSRP, ZNF628, REXO1, PTBP1, RANBP3, H1-10, INPPL1, MYPOP, TSPAN4, GAK, RABL6, INTS1, GNB2, RAB11FIP3,
RALY, UBE2J2, EHD2, GPAA1, BAG6, TNK2, UCKL1, FBRSL1, RFX1, ACTN4, RTL8C, MOSPD3, ATXN2L, CIC, RNPEPL1, ZNF213, AGAP3, DMPK, RP4-583P15.15, PIDD1, FHIP2B, DVL1, FAAP20, COL18A1, SDF4,
GIPC1, RP11-5A19.5, FAM234A, GET4, KIFC2, CEP170B, PTPN23, MAP1S, LIME1, UBXN6, IRF2BP1, MED15, ZFTRAF1, TMEM175, TRMT61A, U2AF2, PRR14, ZMIZ2, RARA, LZTR1, NAGLU, RAVER1, ATP13A2, ARHGEF17, PPP2R3B,
PACS2, SMPD4, EMD, ARRDC1, DNM2, AXIN1, CPSF1, NR1H2, UNC93B1, EPN1, DGCR2, AC005077.14, MINK1, CYB5R3, MRTFA, PTMS, HMG20B, GAA, EHD1, WRAP73, CSNK1D, SPSB3, SYVN1, CHMP1A, NPEPL1,
GPR137, GLI4, TICAM1, BCAR1, CROCC, ZNF362, ZNF503, LRP3, SORBS3, DYRK1B, RBCK1, SOD3, LRP5, OSBPL5, ATP13A1, LRP10, PAK4, SNAPC4, C1QTNF12, RHBDF1, CORO1B, MED16, PALM, CCDC154, DPP7,
SLC2A4RG, FURIN, TRABD, SLC67A1, NLGN2, CYGB, TBKBP1, TSC2, RUSC1, FZR1, SIRT6, PRRC2A, NELFB, PAXX, PNPLA2, FBXL8, MBD3, MAPK8IP3, KIAA2013, BCL9L, ARF1, MED22, KLHL17, FRS3, KIFC3,
CDK2AP2, GTPBP6, PELP1, IKBKG, LEMD2, E4F1, MAFK, NSMF, ALDH16A1, TNRC18, JUND, MGRN1, PLXND1, MXD4, ACD, PHRF1, INTS11, MXRA8, CCDC124, PPP1R12C, AJM1, MAN2B2, SCNN1D, POLRMT, ZNF512B,
PKD1, PLXNA3, ZC3H18, CD248, DCAF15, PNKP, FIZ1, TBC1D17, EXD3, WFS1, MADCAM1, DDA1, PLCD3, SHKBP1, C1orf35, ASPSCR1, CENPB, CAVIN3, NOXA1, ATG9A, RNH1, HIC1, ZNF467, ACAP3, PPP1R37,
NCOR2, SLC39A13, HNRNPA0, PFKL, AP5Z1, CLPTM1, ZNF319, MAP1LC3A, A4GALT, PPP6R1, ARHGAP39, SGTA, SAMD4B, LRFN1, ZGPAT, TYK2, SLC12A4, DVL3, ADAT3, CHTF18, TAF6, PLXNB2, STARD3, MTSS2, NCKAP5L
